# Impaired Skeletal Muscle Contractility MP:0002841

Organism: Mus musculus
Source: Enrichr library MGI Mammalian Phenotype Level 4 2024
Set type: genes associated with a phenotype
Resource: http://www.informatics.jax.org/

Genes (39):
- Ryr1 (ryanodine receptor 1, skeletal muscle)
- Dmpk (dystrophia myotonica-protein kinase)
- Jph1 (junctophilin 1)
- Chrne (cholinergic receptor, nicotinic, epsilon polypeptide)
- Slc2a4 (solute carrier family 2 (facilitated glucose transporter), member 4)
- Neb (nebulin)
- Des (desmin)
- Ank1 (ankyrin 1, erythroid)
- Mstn (myostatin)
- Klhl40 (kelch-like 40)
- Cacnb1 (calcium channel, voltage-dependent, beta 1 subunit)
- Myh4 (myosin, heavy polypeptide 4, skeletal muscle)
- Ckm (creatine kinase, muscle)
- Nos1 (nitric oxide synthase 1, neuronal)
- Cacna1s (calcium channel, voltage-dependent, L type, alpha 1S subunit)
- Dmd (dystrophin, muscular dystrophy)
- Stac3 (SH3 and cysteine rich domain 3)
- Limch1 (LIM and calponin homology domains 1)
- Sgca (sarcoglycan, alpha (dystrophin-associated glycoprotein))
- Sypl2 (synaptophysin like 2)
- Myh1 (myosin, heavy polypeptide 1, skeletal muscle, adult)
- Cisd2 (CDGSH iron sulfur domain 2)
- Kcnj11 (potassium inwardly rectifying channel, subfamily J, member 11)
- Srl (sarcalumenin)
- Foxj3 (forkhead box J3)
- Mybpc2 (myosin binding protein C, fast-type)
- Trim72 (tripartite motif-containing 72)
- Ttn (titin)
- Atp2a1 (ATPase, Ca++ transporting, cardiac muscle, fast twitch 1)
- Pdk2 (pyruvate dehydrogenase kinase, isoenzyme 2)
- Sync (syncoilin)
- Scn4a (sodium channel, voltage-gated, type IV, alpha)
- Col6a1 (collagen, type VI, alpha 1)
- Mtmr14 (myotubularin related protein 14)
- Col6a3 (collagen, type VI, alpha 3)
- THUMPD3-AS1
- Dst (dystonin)
- Clcn1 (chloride channel, voltage-sensitive 1)
- Casq1 (calsequestrin 1)
